GO term: alpha-ketoglutarate-dependent xanthine dioxygenase activity
Species: Candidozyma auris
Database: Gene Ontology annotations
Description: Catalysis of the reaction: xanthine + 2-oxoglutarate + O2 = urate + succinate + CO2.
Identifier: GO:0097641
Synonyms: 2-oxoglutarate-dependent xanthine dioxygenase activity
Parent terms: is a 2-oxoglutarate-dependent dioxygenase activity
Aspect: molecular function
Evidence codes: IEA electronic annotation

Genes annotated directly (1):
- B9J08_003867: enables, IEA
